Organism: Homo sapiens
Source: Harmonizome dataset CCLE Cell Line Gene CNV Profiles
Set type: cell line
Association: gene-cell line associations by copy number variation of gene across cell lines
Measurement: copy number variation by microarray

High copy number (189):
MOXD1, CLASP2, NEBL, FAM66E, APRG1, ZNF705B, GOLGA4, SNTG1, PTPRN2, VILL, MIR26A1, DCLK3, EPM2AIP1, TRANK1, LRRFIP2, MLH1, MIR128-2, SLC22A13, SLC22A14, MYD88, OXSR1, ACAA1, DLEC1, PLCD1, EIF1B,
RPL14, ZNF620, ENTPD3, ZNF621, ZNF619, ENTPD3-AS1, MOBP, STAC, SNORA62, SNORA6, RPSA, WDR48, SLC25A38, GORASP1, CSRNP1, XIRP1, TTC21A, CCR8, CX3CR1, ACVR2B, ACVR2B-AS1, SCN10A, XYLB, EXOG, SCN5A,
NBPF11, SCN11A, ARPP21, ITGA9, PDCD6IP, EIF1B-AS1, MYRIP, CTNNB1, RGPD4, SESTD1, PRSS45P, CTDSPL, ANKS1B, FOXD3, LINC00466, POLRMT, HCN2, RNF126, FGF22, BSG, GZMM, CDC34, PRSS57, FSTL3, PRPF40B,
MCRS1, FAM186B, KCNH3, C2CD4C, CDKN1B, LOC100335030, MISP, SHC2, TUBA1C, GRIN3B, TMEM259, TUBA1A, TUBA1B, LMBR1L, DHH, PALM, ZXDB, WDR18, MIR613, GPR19, DNAJC22, TROAP, C1QL4, CACNB3, BCDIN3D,
BCDIN3D-AS1, NCKAP5L, TMBIM6, RHEBL1, PRPH, KMT2D, SPATS2, MIR4745, PLPPR3, PTBP1, MIR3187, PLPP2, DUSP16, LINC01252, WNT1, WNT10B, DDN, LOC283332, FAIM2, CFD, ELANE, PRTN3, AZU1, SCN8A, FIGNL2,
PRKAG1, ACVRL1, LARP4, ARID3A, MIER2, DRC2, RND1, FKBP11, ARF3, DDX23, TPGS1, KRABD4, GPD1, COX14, CERS5, CIMAP1D, DDX47, APOLD1, CREBL2, MIR614, GPRC5D, LOC100506314, HTR7P1, ANKRD33, ADCY6,
MIR4701, FAM186A, LIMA1, MIR1293, AQP2, AQP5, AQP6, MADCAM1, FMNL3, KISS1R, TAMALIN, ATG101, ACVR1B, NR4A1, MUCL1, DIP2B, ASIC1, FAAH2, LRP6, DAZAP2, CELA1, POU6F1, GALNT6, BIN2, SMAGP,
SMARCD1, RACGAP1, TMPRSS12, SPMIP11, LETMD1, HIGD1C, SLC11A2, ZNF674-AS1, ATF1, LINC01559, RPL13AP20, HEBP1, OR6C3, R3HDM4

Low copy number (109):
- REXO1L1P (REXO1 like 1, pseudogene)
- SCD5 (stearoyl-CoA desaturase 5)
- FLRT3 (fibronectin leucine rich transmembrane protein 3)
- RHOBTB2 (Rho related BTB domain containing 2)
- BHLHE40 (basic helix-loop-helix family member e40)
- BHLHE40-AS1 (BHLHE40 antisense RNA 1)
- SETMAR (SET and mariner transposase domain methyltransferase)
- EGOT (eosinophil granule ontogeny transcript)
- STON1-GTF2A1L (STON1-GTF2A1L readthrough)
- GTF2A1L (general transcription factor IIA subunit 1 like)
- CPQ (carboxypeptidase Q)
- FLT1 (fms related receptor tyrosine kinase 1)
- SUMF1 (sulfatase modifying factor 1)
- SYT14P1 (synaptotagmin 14 pseudogene 1)
- UNC79 (unc-79 subunit of NALCN channel complex)
- BARD1 (BRCA1 associated RING domain 1)
- NFIB (nuclear factor I B)
- LOC550113 (uncharacterized LOC550113)
- TMPRSS11F (transmembrane serine protease 11F)
- KCNQ3 (potassium voltage-gated channel subfamily Q member 3)
- DIAPH3 (diaphanous related formin 3)
- THUMPD3-AS1 (THUMPD3 antisense RNA 1)
- SETD5 (SET domain containing 5)
- THUMPD3 (THUMP domain 3 tRNA guanosine methyltransferase)
- RIMS2 (regulating synaptic membrane exocytosis 2)
- FAM135B (family with sequence similarity 135 member B)
- PPP2R2C (protein phosphatase 2 regulatory subunit Bgamma)
- ITPR1 (inositol 1,4,5-trisphosphate receptor type 1)
- PJA2 (praja ring finger ubiquitin ligase 2)
- ABCA12 (ATP binding cassette subfamily A member 12)
- TENM3 (teneurin transmembrane protein 3)
- RNPEPL1 (arginyl aminopeptidase like 1)
- PP14571
- MIR149 (microRNA 149)
- STK25 (serine/threonine kinase 25)
- BOK (BCL2 family apoptosis regulator BOK)
- RTP5 (receptor transporter protein 5 (putative))
- PDCD1 (programmed cell death 1)
- AGXT (alanine--glyoxylate aminotransferase)
- MAB21L4 (mab-21 like 4)
- LOC200772
- CAPN10 (calpain 10)
- DUSP28 (dual specificity phosphatase 28)
- SEPTIN2 (septin 2)
- HDLBP (high density lipoprotein binding protein)
- THAP4 (THAP domain containing 4)
- ATG4B (autophagy related 4B cysteine peptidase)
- PRR21 (proline rich 21)
- OR6B3 (olfactory receptor family 6 subfamily B member 3)
- OR6B2 (olfactory receptor family 6 subfamily B member 2)
- ANO7 (anoctamin 7)
- NEU4 (neuraminidase 4)
- GPR35 (G protein-coupled receptor 35)
- GPC1 (glypican 1)
- D2HGDH (D-2-hydroxyglutarate dehydrogenase)
- GAL3ST2 (galactose-3-O-sulfotransferase 2)
- COPS9 (COP9 signalosome subunit 9)
- MIR4786 (microRNA 4786)
- NDUFA10 (NADH:ubiquinone oxidoreductase subunit A10)
- PPP1R7 (protein phosphatase 1 regulatory subunit 7)
- MTERF4 (mitochondrial transcription termination factor 4)
- DTYMK (deoxythymidylate kinase)
- ING5 (inhibitor of growth family member 5)
- AQP12B (aquaporin 12B)
- AQP12A (aquaporin 12A)
- OTOS (otospiralin)
- FARP2 (FERM, ARH/RhoGEF and pleckstrin domain protein 2)
- KIF1A (kinesin family member 1A)
- SNX29 (sorting nexin 29)
- ANKMY1 (ankyrin repeat and MYND domain containing 1)
- OR11H1 (olfactory receptor family 11 subfamily H member 1)
- LOC728323
- TNFRSF19 (TNF receptor superfamily member 19)
- PASK (PAS domain containing serine/threonine kinase)
- ALLC (allantoicase)
- LARGE1 (LARGE xylosyl- and glucuronyltransferase 1)
- EYA1 (EYA transcriptional coactivator and phosphatase 1)
- MAP1LC3C (microtubule associated protein 1 light chain 3 gamma)
- KLF1 (KLF transcription factor 1)
- GCDH (glutaryl-CoA dehydrogenase)
- SYCE2 (synaptonemal complex central element protein 2)
- SNED1 (sushi, nidogen and EGF like domains 1)
- GADD45GIP1 (GADD45G interacting protein 1)
- RAD23A (RAD23 nucleotide excision repair protein A)
- DAND5 (DAN domain BMP antagonist family member 5)
- FARSA (phenylalanyl-tRNA synthetase subunit alpha)
- CALR (calreticulin)
- ANXA2R (annexin A2 receptor)
- LOC100132356 (uncharacterized LOC100132356)
- PAIP1 (poly(A) binding protein interacting protein 1)
- SELENOP (selenoprotein P)
- BOK-AS1 (BOK antisense RNA 1)
- LOC153684
- RIMOC1 (RAB7A interacting MON1-CCZ1 complex subunit 1)
- FBXO4 (F-box protein 4)
- HMGCS1 (3-hydroxy-3-methylglutaryl-CoA synthase 1)
- CCL28 (C-C motif chemokine ligand 28)
- TMEM267 (transmembrane protein 267)
- NIM1K (NIM1 serine/threonine protein kinase)
- LOC648987
- C5orf34 (chromosome 5 open reading frame 34)
- CCDC152 (coiled-coil domain containing 152)
- LINC00536 (long independently transcribed non-coding RNA 536)
- BRIX1 (biogenesis of ribosomes BRX1)
- DNAJC21 (DnaJ heat shock protein family (Hsp40) member C21)
- PLXDC2 (plexin domain containing 2)
- GHR (growth hormone receptor)
- GDNF (glial cell derived neurotrophic factor)
- NNT (nicotinamide nucleotide transhydrogenase)

Gene set: T84
